alpha-thalassemia myelodysplasia syndrome
Homo sapiens, Rat Genome Database disease ontology annotations

A syndrome characterized by acquired alpha-thalassemia in association with a multilineage myelodysplasia that has material basis in somatic mutation in the ATRX gene on chromosome Xq21.1.

Identifier: DOID:0112125
Synonyms: acquired HbH disease; acquired hemoglobin H disease; alpha-thalassemia-myelodysplastic syndrome; ATMDS
Parent terms: is a X-linked monogenic disease; is a myelodysplastic syndrome; is a alpha thalassemia
Evidence codes: EXP inferred from experiment; IAGP association of genotype and phenotype

Genes annotated directly (1):
- ATRX (ATRX chromatin remodeler): EXP from CTD; IAGP from ClinVar; IAGP from OMIM; 3 more
